microRNA set: BMPR1A
Species: Homo sapiens
Database: miEAA, NPInter mature

microRNAs (1):
- hsa-miR-455-3p
